SP4 (Sp4 transcription factor)
Homo sapiens, ChEA3 tissue library, heart

Content: genes co-expressed with the factor in samples of this tissue

Co-expressed genes (300):
FAM135A, SMAD5, ZNF644, ZBTB10, MLH3, CENPC, SWT1, CSRNP3, ZBTB44, KLF12, RSBN1, CEP192, TOP2B, SLF1, CDKAL1, PDS5B, ZFYVE16, ZNF254, N4BP2, BARD1, ZNF678, ICE2, PYGO1, CEP350, PANK3,
PTBP2, IKZF2, TMEM106B, ZNF518B, RLF, MRPL42, ESCO1, TBL1XR1, GPSM2, PCM1, ATF7IP, ZNF451, PKN2, ELF2, SENP7, ZNF33A, ARHGAP5, BDP1, CEP70, MIB1, FANCL, ZNF776, MAPK8, ZFP14, BMPR1A,
RBM27, LIN7A, KIAA1586, INTS2, ARL5B, SPATA7, CCNT2, ZBTB41, ZNF12, UBR1, SYDE2, MIS18BP1, LNX2, DZIP3, LIFR, C9orf72, DENND4C, ZNF138, SNX13, KLHL23, MKLN1, RP11-213G2.3, LRP6, GCFC2, MPHOSPH9,
KIAA1143, TUT4, STAG1, LIN54, ARHGAP12, AGL, PTAR1, VPS54, ZMYM1, MTPAP, FEM1B, ZNF594, MAP3K2, ATAD2B, ETNK1, ZNF501, NUDT21, TMEM170B, NEDD1, CASD1, CRYBG3, ANGEL2, GPALPP1, HFM1, AASDH,
CEP162, PDIK1L, ZNF107, USP1, ATL2, LRRC40, WDR35, RANBP2, SIKE1, APC, LTN1, ATE1, ZNF527, ZFX, ERCC6L2, SLK, APPL1, YOD1, ZNF480, TBC1D31, SETX, MANEA, RRP15, RFX3, LRPPRC,
GPATCH2, PPP1R9A, ARL5A, MTMR9, JMJD1C, TRPM7, TASOR, CNTLN, AGTPBP1, RAPGEF6, KBTBD7, ZNF426, DYRK1A, NLGN1, ZNF615, MAGI3, ELMOD2, AKAP5, LPP, SCAF11, MYO9A, HECTD1, RBAK, CXADR, RANBP17,
ZBTB6, ZNF704, ARFGEF1, PIBF1, ESCO2, MORC3, IREB2, EPC2, ZNF91, BLTP1, LNPEP, PIK3CA, ZNF510, IFT88, ZNF606, EEIG2, CRNKL1, FOXN2, ZNF250, FNIP1, SMAD2, DEK, SPATA6, CTNNA3, STYX,
LRRCC1, SCYL3, DENND1B, SEPSECS, UBN2, ZNF431, CCDC88A, SUZ12, LIN7C, ZCCHC4, ATF2, GPBP1, ZDHHC17, RAPGEF2, TPP2, KBTBD2, CEP57, FAM111B, ADGRL3, DPY19L1P1, KMT5B, ZBTB8A, NBAS, ZNF492, ZKSCAN3,
SF3B1, RBM26, GAS2L3, TRAPPC8, TBC1D32, AEBP2, ZNF141, ZNF542P, ZFP82, SETDB2, CFAP418, SRBD1, MIER3, ZNF432, CNTRL, SNRNP48, LCORL, NUFIP2, ZNF507, ZNF99, THUMPD1, SFMBT1, ATM, CEP44, ZNF850,
ZNF681, MPDZ, NUCKS1, RNF144A, GPRIN3, HOMER1, ANKRD26, MAN1A2, TRPC6, ZNF726, EFCAB7, RICTOR, ERBB4, PALS1, GPD2, MSL2, QSER1, HACE1, OXR1, ZNF367, PHIP, U2SURP, WDR76, GPRASP3, PURB,
ZNF614, PHC3, MARCHF6, RNF138, ZSCAN12, ZNF709, DCLRE1A, FIGNL1, KRABD2, SPG11, RP11-382A20.3, NUP58, EMSY, ZNF772, NAA16, MRPS30, PIK3R4, PMS1, ARID2, AGO3, ZBTB34, AGO4, SLC60A2, PEX13, TXNDC16,
BTBD8, SPICE1, SYCP2, ARMC8, CNKSR3, CACUL1, ZNF17, LNPK, RBL1, XRCC2, ZDHHC15, ZFP37, ZNF551, BIRC6, RP11-255H23.2, CNOT6L, C3orf70, ZNF562, KLHL24, KRABD5, CEP43, ZNF737, SEPTIN14, SAMTOR, ETAA1
